HB51 (AT5G03790) (part 2 of 5)
Arabidopsis thaliana, AGRIS AtRegNet

DAP-seq targets, PMID 27203113, continued:
AT1G76110, AT1G76140, AT1G76190, AT1G76200, AT1G76210, AT1G76230, AT1G76240, AT1G76280, AT1G76350, AT1G76360, AT1G76405, AT1G76450, AT1G76480, AT1G76510, AT1G76550, AT1G76580, AT1G76590, AT1G76600, AT1G76610, AT1G76620, AT1G76670, AT1G76700, AT1G76728, AT1G76770, AT1G76800,
AT1G76820, AT1G76830, AT1G76870, AT1G76878, AT1G76880, AT1G76920, AT1G76940, AT1G76960, AT1G77095, AT1G77100, AT1G77200, AT1G77280, AT1G77290, AT1G77330, AT1G77340, AT1G77525, AT1G77580, AT1G77600, AT1G77610, AT1G77640, AT1G77655, AT1G77680, AT1G77682, AT1G77700, AT1G77730,
AT1G77750, AT1G77765, AT1G77780, AT1G77830, AT1G77840, AT1G77855, AT1G77880, AT1G77890, AT1G77910, AT1G77960, AT1G77992, AT1G78020, AT1G78030, AT1G78060, AT1G78070, AT1G78150, AT1G78172, AT1G78210, AT1G78230, AT1G78250, AT1G78260, AT1G78400, AT1G78410, AT1G78470, AT1G78480,
AT1G78560, AT1G78640, At1g78690p, AT1G78720, AT1G78790, AT1G78810, AT1G78840, AT1G78850, AT1G78860, AT1G78865, AT1G79030, AT1G79060, AT1G79120, AT1G79130, AT1G79170, AT1G79260, AT1G79420, AT1G79510, AT1G80000, AT1G80040, AT1G80060, AT1G80120, AT1G80200, AT1G80450, AT1G80470,
AT1G80500, AT1G80520, AT1G80580, AT1G80780, AT1G80810, AT1G80831, AT1G80865, AT1G80910, AT1G80970, AT2G01010, AT2G01023, AT2G01080, AT2G01160, AT2G01210, AT2G01310, AT2G01330, AT2G01410, AT2G01422, AT2G01480, AT2G01510, AT2G01560, AT2G01580, AT2G01600, AT2G01610, AT2G01680,
AT2G01690, AT2G01700, AT2G01780, AT2G01810, AT2G01818, AT2G01820, AT2G01840, AT2G01870, AT2G01900, AT2G01990, AT2G02030, AT2G02060, AT2G02148, AT2G02190, AT2G02330, AT2G02370, AT2G02440, AT2G02520, AT2G02550, AT2G02600, AT2G02650, AT2G02670, AT2G02690, AT2G02700, AT2G02780,
AT2G02830, AT2G02835, AT2G02960, AT2G03010, AT2G03110, AT2G03130, AT2G03180, AT2G03200, AT2G03240, AT2G03250, AT2G03330, AT2G03350, AT2G03360, AT2G03370, AT2G03470, AT2G03490, AT2G03505, AT2G03540, AT2G03550, AT2G03570, AT2G03610, AT2G03640, AT2G03660, AT2G03700, AT2G03740,
AT2G03750, AT2G03790, AT2G03810, AT2G03860, AT2G03900, AT2G03915, AT2G03920, AT2G03930, AT2G03955, AT2G03958, AT2G03960, AT2G03970, AT2G03972, AT2G03980, AT2G04034, AT2G04036, AT2G04037, AT2G04043, AT2G04050, AT2G04060, AT2G04063, AT2G04080, AT2G04090, AT2G04100, AT2G04110,
AT2G04115, AT2G04120, AT2G04130, AT2G04135, AT2G04170, AT2G04180, AT2G04210, AT2G04235, AT2G04250, AT2G04280, AT2G04300, AT2G04305, AT2G04360, AT2G04460, AT2G04500, AT2G04510, AT2G04580, AT2G04610, AT2G04680, AT2G04770, AT2G04790, AT2G04795, AT2G04810, AT2G04900, AT2G04910,
AT2G05020, AT2G05050, AT2G05120, AT2G05133, AT2G05190, AT2G05230, AT2G05250, AT2G05310, AT2G05330, AT2G05350, AT2G05420, AT2G05430, AT2G05435, AT2G05490, AT2G05500, AT2G05510, AT2G05518, AT2G05530, AT2G05540, AT2G05580, AT2G05590, AT2G05640, AT2G05642, AT2G05645, AT2G05670,
AT2G05680, AT2G05700, AT2G05750, AT2G05752, AT2G05760, AT2G05765, AT2G05770, AT2G05780, AT2G05786, AT2G05790, AT2G05812, AT2G05820, AT2G05830, AT2G05845, AT2G05914, AT2G05920, AT2G05970, AT2G06020, AT2G06080, AT2G06125, AT2G06240, AT2G06260, AT2G06280, AT2G06285, AT2G06303,
AT2G06380, AT2G06400, AT2G06500, AT2G06550, AT2G06580, AT2G06750, AT2G06760, AT2G06810, AT2G06822, AT2G06830, AT2G06845, AT2G06860, AT2G06870, AT2G06875, AT2G06880, AT2G06910, AT2G06920, AT2G06930, AT2G06940, AT2G06960, AT2G06973, AT2G06980, AT2G07020, AT2G07042, AT2G07100,
AT2G07110, AT2G07120, AT2G07150, AT2G07155, AT2G07180, AT2G07190, AT2G07200, AT2G07230, AT2G07240, AT2G07300, AT2G07310, AT2G07320, AT2G07470, AT2G07486, AT2G07520, AT2G07521, AT2G07540, AT2G07570, AT2G07580, AT2G07600, AT2G07620, AT2G07687, AT2G07780, AT2G07811, AT2G07880,
AT2G08986, AT2G09795, AT2G09880, AT2G09890, AT2G09900, AT2G09953, AT2G09956, AT2G09960, AT2G09970, AT2G10000, AT2G10020, AT2G10030, AT2G10110, AT2G10165, AT2G10253, AT2G10256, AT2G10340, AT2G10440, AT2G10450, AT2G10480, AT2G10490, AT2G10500, AT2G10520, AT2G10530, AT2G10537,
AT2G10590, AT2G10602, AT2G10608, AT2G10670, AT2G10710, AT2G10720, AT2G10760, AT2G10790, AT2G10830, AT2G10910, AT2G10921, AT2G10930, AT2G10940, AT2G10965, AT2G10970, AT2G10980, AT2G11005, AT2G11015, AT2G11130, AT2G11150, AT2G11166, AT2G11170, AT2G11180, AT2G11210, AT2G11235,
AT2G11240, AT2G11345, AT2G11380, AT2G11390, AT2G11405, AT2G11440, AT2G11450, AT2G11460, AT2G11462, AT2G11480, AT2G11530, AT2G11600, AT2G11626, AT2G11640, AT2G11790, AT2G11830, AT2G11850, AT2G11851, AT2G11852, AT2G11870, AT2G11880, AT2G11891, AT2G11910, AT2G12000, AT2G12083,
AT2G12100, AT2G12195, AT2G12290, AT2G12320, AT2G12325, AT2G12340, AT2G12390, AT2G12400, AT2G12408, AT2G12440, AT2G12461, AT2G12462, AT2G12500, AT2G12600, AT2G12640, AT2G12646, AT2G12650, AT2G12660, AT2G12670, AT2G12680, AT2G12935, AT2G13116, AT2G13140, AT2G13145, AT2G13150,
AT2G13160, AT2G13180, AT2G13274, AT2G13280, AT2G13363, AT2G13430, AT2G13463, AT2G13542, AT2G13706, AT2G13710, AT2G13770, AT2G13850, AT2G13851, AT2G13860, AT2G13900, AT2G13910, AT2G13920, AT2G14010, AT2G14060, AT2G14070, AT2G14110, AT2G14190, AT2G14247, AT2G14280, AT2G14285,
AT2G14300, AT2G14390, AT2G14420, AT2G14520, AT2G14550, AT2G14570, AT2G14590, AT2G14605, AT2G14630, AT2G14690, AT2G14700, AT2G14710, AT2G14760, AT2G14770, AT2G14793, AT2G14830, AT2G14843, AT2G14850, AT2G14870, AT2G14900, AT2G14910, AT2G14950, AT2G14980, AT2G14990, AT2G15000,
AT2G15010, AT2G15020, AT2G15025, AT2G15045, AT2G15060, AT2G15100, AT2G15128, AT2G15170, AT2G15240, AT2G15250, AT2G15260, AT2G15318, AT2G15345, AT2G15360, AT2G15410, AT2G15555, AT2G15580, AT2G15590, AT2G15600, AT2G15610, AT2G15740, AT2G15760, AT2G15765, AT2G15770, AT2G15830,
AT2G15870, AT2G15910, AT2G15960, AT2G16015, AT2G16050, AT2G16190, AT2G16200, AT2G16270, AT2G16290, AT2G16340, AT2G16380, AT2G16405, AT2G16450, AT2G16460, AT2G16520, AT2G16530, AT2G16540, AT2G16586, AT2G16592, AT2G16620, AT2G16630, AT2G16668, AT2G16670, AT2G16690, AT2G16710,
AT2G16750, AT2G16790, AT2G16810, AT2G16881, AT2G16895, AT2G16900, AT2G16905, AT2G16940, AT2G16980, AT2G16990, AT2G17000, AT2G17043, AT2G17060, AT2G17150, AT2G17160, AT2G17280, AT2G17295, AT2G17300, AT2G17460, AT2G17500, AT2G17556, AT2G17590, AT2G17600, AT2G17610, AT2G17680,
AT2G17705, AT2G17723, AT2G17760, AT2G17787, AT2G17830, AT2G17880, AT2G17930, AT2G17940, AT2G17970, AT2G17990, AT2G18070, AT2G18090, AT2G18110, AT2G18140, AT2G18162, AT2G18200, AT2G18210, AT2G18323, AT2G18330, AT2G18370, AT2G18480, AT2G18490, AT2G18520, AT2G18530, AT2G18540,
AT2G18560, AT2G18580, AT2G18590, AT2G18630, AT2G18670, AT2G18680, AT2G18690, AT2G18750, AT2G18890, AT2G18900, AT2G18910, AT2G18970, AT2G19010, AT2G19050, AT2G19100, AT2G19130, AT2G19140, AT2G19150, AT2G19360, AT2G19380, AT2G19385, AT2G19390, AT2G19420, AT2G19440, AT2G19582,
AT2G19650, AT2G19780, AT2G19790, AT2G19796, AT2G19802, AT2G19803, AT2G19806, AT2G19825, AT2G19840, AT2G19893, AT2G19940, AT2G19970, AT2G20030, AT2G20050, AT2G20060, AT2G20080, AT2G20100, AT2G20110, AT2G20142, AT2G20170, AT2G20210, AT2G20230, AT2G20280, AT2G20298, AT2G20350,
AT2G20362, AT2G20420, AT2G20463, AT2G20465, AT2G20500, AT2G20590, AT2G20597, AT2G20605, AT2G20613, AT2G20625, AT2G20635, AT2G20670, AT2G20740, AT2G20784, AT2G20910, AT2G21020, AT2G21045, AT2G21185, AT2G21230, AT2G21235, AT2G21300, AT2G21380, AT2G21420, AT2G21465, AT2G21510,
AT2G21550, AT2G21570, AT2G21640, AT2G21655, AT2G21725, AT2G21727, AT2G21830, AT2G21840, AT2G21895, AT2G21905, AT2G22030, AT2G22060, AT2G22070, AT2G22150, AT2G22155, AT2G22160, AT2G22180, AT2G22200, AT2G22241, AT2G22320, AT2G22335, AT2G22380, AT2G22420, AT2G22426, AT2G22460,
AT2G22482, AT2G22510, AT2G22520, AT2G22530, AT2G22620, AT2G22720, AT2G22750, AT2G22760, AT2G22790, AT2G22795, AT2G22805, AT2G22880, AT2G22890, AT2G22905, AT2G22930, AT2G22941, AT2G23060, AT2G23067, AT2G23090, AT2G23093, AT2G23100, AT2G23118, AT2G23120, AT2G23148, AT2G23160,
AT2G23171, AT2G23230, AT2G23300, AT2G23330, AT2G23360, AT2G23440, AT2G23450, AT2G23680, AT2G23690, AT2G23700, AT2G23710, AT2G23720, AT2G23755, AT2G23790, AT2G23834, AT2G23840, AT2G23870, AT2G23890, AT2G23910, AT2G23920, AT2G23950, AT2G23960, AT2G23970, AT2G24030, AT2G24040,
AT2G24140, AT2G24170, AT2G24230, AT2G24240, AT2G24280, AT2G24395, AT2G24400, AT2G24530, AT2G24545, AT2G24560, AT2G24580, AT2G24620, AT2G24625, AT2G24693, AT2G24696, AT2G24700, AT2G24748, AT2G24750, AT2G24761, AT2G24880, AT2G24890, AT2G24960, AT2G25025, AT2G25120, AT2G25150,
AT2G25190, AT2G25220, AT2G25260, AT2G25270, AT2G25312, AT2G25380, AT2G25420, AT2G25430, AT2G25450, AT2G25482, AT2G25510, AT2G25520, AT2G25560, AT2G25570, AT2G25605, AT2G25610, AT2G25690, AT2G25697, AT2G25720, AT2G25790, AT2G25800, AT2G25890, AT2G25910, AT2G25964, AT2G25970,
AT2G26050, AT2G26090, AT2G26100, AT2G26110, AT2G26130, AT2G26160, AT2G26230, AT2G26240, AT2G26340, AT2G26390, AT2G26450, AT2G26520, AT2G26620, AT2G26680, AT2G26690, AT2G26695, AT2G26730, AT2G26780, AT2G26810, AT2G26860, AT2G27060, AT2G27080, AT2G27130, AT2G27180, AT2G27229,
AT2G27240, AT2G27270, AT2G27310, AT2G27320, AT2G27360, AT2G27385, AT2G27390, AT2G27420, AT2G27460, AT2G27660, AT2G27700, AT2G27770, AT2G27775, AT2G27780, AT2G27790, AT2G27830, AT2G27870, AT2G27900, AT2G27930, AT2G27935, AT2G27940, AT2G27950, AT2G28040, AT2G28080, AT2G28085,
AT2G28120, AT2G28140, AT2G28150, AT2G28200, AT2G28220, AT2G28270, AT2G28315, AT2G28360, AT2G28400, AT2G28401, AT2G28410, AT2G28480, AT2G28490, AT2G28507, AT2G28510, AT2G28540, AT2G28580, AT2G28605, AT2G28620, AT2G28660, AT2G28671, AT2G28680, AT2G28690, AT2G28720, AT2G28770,
AT2G28780, AT2G28790, AT2G28810, AT2G28870, AT2G28920, AT2G28940, AT2G28960, AT2G28970, AT2G28990, AT2G29070, AT2G29150, AT2G29250, AT2G29310, AT2G29340, AT2G29370, AT2G29654, AT2G29660, AT2G29670, AT2G29710, AT2G29790, AT2G29800, AT2G29810, AT2G29970, AT2G29995, AT2G30032,
AT2G30060, AT2G30090, AT2G30180, AT2G30230, AT2G30270, AT2G30300, AT2G30310, AT2G30350, AT2G30430, AT2G30450, AT2G30460, AT2G30530, AT2G30540, AT2G30550, AT2G30615, AT2G30650, AT2G30670, AT2G30690, AT2G30700, AT2G30810, AT2G30820, AT2G30940, AT2G30990, AT2G31010, AT2G31035,
AT2G31080, AT2G31100, AT2G31110, AT2G31220, AT2G31240, AT2G31271, AT2G31290, AT2G31370, AT2G31432, AT2G31540, AT2G31560, AT2G31600, AT2G31625, AT2G31690, AT2G31700, AT2G31740, AT2G31800, AT2G31820, AT2G31862, AT2G31981, AT2G31990, AT2G32020, AT2G32030, AT2G32050, AT2G32110,
AT2G32140, AT2G32160, AT2G32210, AT2G32280, AT2G32310, AT2G32415, AT2G32430, AT2G32470, AT2G32487, AT2G32580, AT2G32600, AT2G32750, AT2G32760, AT2G32785, AT2G32795, AT2G32840, AT2G32870, AT2G32880, AT2G32970, AT2G33160, AT2G33170, AT2G33180, AT2G33205, AT2G33320, AT2G33360,
AT2G33370, AT2G33490, AT2G33509, AT2G33707, AT2G33710, AT2G33760, AT2G33780, AT2G33796, AT2G33830, AT2G33845, AT2G33960, AT2G34000, AT2G34010, AT2G34060, AT2G34120, AT2G34150, AT2G34185, AT2G34200, AT2G34210, AT2G34315, AT2G34320, AT2G34340, AT2G34355, AT2G34357, AT2G34370,
AT2G34540, AT2G34610, AT2G34670, AT2G34700, AT2G34800, AT2G34820, AT2G35030, AT2G35070, AT2G35075, AT2G35170, AT2G35208, AT2G35250, AT2G35260, AT2G35360, AT2G35382, AT2G35470, AT2G35480, AT2G35585, AT2G35615, AT2G35640, AT2G35760, AT2G35820, AT2G35850, AT2G35859, AT2G35920,
AT2G36030, AT2G36040, AT2G36053, AT2G36090, AT2G36110, AT2G36130, AT2G36170, AT2G36210, AT2G36255, AT2G36320, AT2G36325, AT2G36330, AT2G36402, AT2G36410, AT2G36440, AT2G36485, AT2G36500, AT2G36550, AT2G36560, AT2G36670, AT2G36680, AT2G36690, AT2G36700, AT2G36724, AT2G36730,
AT2G36792, AT2G36810, AT2G36815, AT2G36854, AT2G36860, AT2G36885, AT2G36895, AT2G36916, AT2G36940, AT2G36950, AT2G36980, AT2G37030, AT2G37050, AT2G37130, AT2G37140, AT2G37160, AT2G37435, AT2G37440, AT2G37470, AT2G37540, AT2G37580, AT2G37690, AT2G37700, AT2G37730, AT2G37800,
AT2G37830, AT2G37840, AT2G37890, AT2G37910, AT2G37950, AT2G37990, AT2G38010, AT2G38090, AT2G38160, AT2G38240, AT2G38250, AT2G38255, AT2G38260, AT2G38330, AT2G38420, AT2G38544, AT2G38600, AT2G38610, AT2G38730, AT2G38790, AT2G38800, AT2G38905, AT2G38920, AT2G38970, AT2G38995,
AT2G39040, AT2G39100, AT2G39210, AT2G39300, AT2G39360, AT2G39390, AT2G39400, AT2G39415, AT2G39420, AT2G39430, AT2G39518, AT2G39530, AT2G39710, AT2G39805, AT2G39855, AT2G39870, AT2G39920, AT2G39950, AT2G39975, AT2G39980, AT2G40004, AT2G40008, AT2G40050, AT2G40120, AT2G40130,
AT2G40200, AT2G40233, AT2G40240, AT2G40260, AT2G40316, AT2G40360, AT2G40390, AT2G40400, AT2G40430, AT2G40435, AT2G40510, AT2G40530, AT2G40560, AT2G40570, AT2G40600, AT2G40630, AT2G40660, AT2G40720, AT2G40745, AT2G40820, AT2G40980, AT2G41000, AT2G41050, AT2G41060, AT2G41090,
AT2G41130, AT2G41160, AT2G41170, AT2G41178, AT2G41225, AT2G41233, AT2G41270, AT2G41312, AT2G41380, AT2G41391, AT2G41400, AT2G41415, AT2G41445, AT2G41470, AT2G41475, AT2G41480, AT2G41640, AT2G41670, AT2G41750, AT2G41790, AT2G41810, AT2G41820, AT2G41890, AT2G41930, AT2G41945,
AT2G41960, AT2G42040, AT2G42060, AT2G42080, AT2G42100, AT2G42110, AT2G42140, AT2G42150, AT2G42170, AT2G42300, AT2G42310, AT2G42330, AT2G42365, AT2G42425, AT2G42470, AT2G42485, AT2G42490, AT2G42550, AT2G42760, AT2G42885, AT2G42910, AT2G42955, AT2G42970, AT2G42990, AT2G43090,
AT2G43140, AT2G43150, AT2G43160, AT2G43260, AT2G43300, AT2G43340, AT2G43375, AT2G43420, AT2G43470, AT2G43490, AT2G43500, AT2G43580, AT2G43600, AT2G43610, AT2G43620, AT2G43630, AT2G43700, AT2G43720, AT2G43800, AT2G43871, AT2G43880, AT2G43890, AT2G44070, AT2G44120, AT2G44175,
AT2G44198, AT2G44220, AT2G44240, AT2G44250, AT2G44260, AT2G44290, AT2G44370, AT2G44380, AT2G44383, AT2G44390, AT2G44400, AT2G44500, AT2G44581, AT2G44600, AT2G44660, AT2G44670, AT2G44710, AT2G44780, AT2G44798, AT2G44830, AT2G44920, AT2G44925, AT2G44940, AT2G45040, AT2G45126,
AT2G45135, AT2G45161, AT2G45220, AT2G45230, AT2G45412, AT2G45460, AT2G45540, AT2G45610, AT2G45710, AT2G45720, AT2G45730, AT2G45750, AT2G45820, AT2G45930, AT2G46050, AT2G46140, AT2G46150, AT2G46308, AT2G46320, AT2G46360, AT2G46375, AT2G46420, AT2G46490, AT2G46535, AT2G46550,
AT2G46600, AT2G46630, AT2G46640, AT2G46662, AT2G46670, AT2G46690, AT2G46735, AT2G46910, AT2G46940, AT2G46995, AT2G47200, AT2G47250, AT2G47280, AT2G47340, AT2G47360, AT2G47440, AT2G47500, AT2G47540, AT2G47550, AT2G47560, AT2G47670, AT2G47790, AT2G47820, AT2G47895, AT2G48030,
AT2G48080, AT2G48090, AT3G01015, AT3G01190, AT3G01202, AT3G01240, AT3G01250, AT3G01260, AT3G01300, AT3G01310, AT3G01324, AT3G01345, AT3G01410, AT3G01472, AT3G01513, AT3G01560, AT3G01690, AT3G01720, AT3G01730, AT3G01740, AT3G01750, AT3G01810, AT3G01860, AT3G01870, AT3G01880,
AT3G01890, AT3G01920, AT3G01940, AT3G02010, AT3G02160, AT3G02220, AT3G02242, AT3G02250, AT3G02280, AT3G02290, AT3G02500, AT3G02530, AT3G02620, AT3G02740, AT3G02750, AT3G02790, AT3G02820, AT3G02890, AT3G02910, AT3G02960, AT3G03000, AT3G03150, AT3G03230, AT3G03240, AT3G03270,
AT3G03280, AT3G03290, AT3G03341, AT3G03456, AT3G03550, AT3G03580, AT3G03610, AT3G03620, AT3G03670, AT3G03680, AT3G03730, AT3G03773, AT3G03828, AT3G03852, AT3G03855, AT3G03870, AT3G03880, AT3G03930, AT3G04010, AT3G04050, AT3G04130, AT3G04140, AT3G04200, AT3G04350, AT3G04390,
AT3G04470, AT3G04500, AT3G04540, AT3G04721, AT3G04850, AT3G04854, AT3G04860, AT3G04900, AT3G04903, AT3G04920, AT3G04980, AT3G04990, AT3G05110, AT3G05130, AT3G05150, AT3G05155, AT3G05160, AT3G05165, AT3G05170, AT3G05220, AT3G05270, AT3G05280, AT3G05425, AT3G05440, AT3G05525,
AT3G05570, AT3G05602, AT3G05640, AT3G05675, AT3G05685, AT3G05700, AT3G05725, AT3G05770, AT3G05810, AT3G05830, AT3G05835, AT3G05860, AT3G05905, AT3G05920, AT3G05935, AT3G05950, AT3G05980, AT3G05990, AT3G06070, AT3G06090, AT3G06125, AT3G06130, AT3G06142, AT3G06160, AT3G06180,
AT3G06210, AT3G06310, AT3G06330, AT3G06450, AT3G06480, AT3G06530, AT3G06590, AT3G06640, AT3G06660, AT3G06670, AT3G06750, AT3G06760, AT3G06770, AT3G06778, AT3G06990, AT3G07010, AT3G07150, AT3G07215, AT3G07250, AT3G07260, AT3G07270, AT3G07310, AT3G07320, AT3G07340, AT3G07350,
AT3G07400, AT3G07460, AT3G07500, AT3G07510, AT3G07540, AT3G07570, AT3G07600, AT3G07660, AT3G07720, AT3G07730, AT3G07840, AT3G07870, AT3G07900, AT3G07940, AT3G08000, AT3G08020, AT3G08030, AT3G08490, AT3G08505, AT3G08530, AT3G08650, AT3G08762, AT3G08790, AT3G08960, AT3G08980,
AT3G09010, AT3G09020, AT3G09085, AT3G09160, AT3G09280, AT3G09320, AT3G09385, AT3G09410, AT3G09505, AT3G09680, AT3G09735, AT3G09830, AT3G09950, AT3G09960, AT3G09975, AT3G09980, AT3G10015, AT3G10035, AT3G10040, AT3G10090, AT3G10260, AT3G10290, AT3G10330, AT3G10460, AT3G10470,
AT3G10510, AT3G10526, AT3G10595, AT3G10815, AT3G10880, AT3G10900, AT3G10930, AT3G10950, AT3G10980, AT3G11000, AT3G11130, AT3G11180, AT3G11230, AT3G11280, AT3G11310, AT3G11325, AT3G11405, AT3G11415, AT3G11420, AT3G11560, AT3G11580, AT3G11590, AT3G11600, AT3G11673, AT3G11690,
AT3G11773, AT3G11780, AT3G11800, AT3G11830, AT3G11850, AT3G11920, AT3G11960, AT3G11964, AT3G12020, AT3G12130, AT3G12170, AT3G12340, AT3G12390, AT3G12510, AT3G12587, AT3G12640, AT3G12710, AT3G12760, AT3G12830, AT3G12835, AT3G12840, AT3G12930, AT3G12965, AT3G13000, AT3G13040,
AT3G13062, AT3G13130, AT3G13140, AT3G13224, AT3G13240, AT3G13270, AT3G13310, AT3G13350, AT3G13370, AT3G13410, AT3G13435, AT3G13480, AT3G13500, AT3G13510, AT3G13560, AT3G13590, AT3G13594, AT3G13610, AT3G13624, AT3G13650, AT3G13660, AT3G13670, AT3G13672, AT3G13686, AT3G13700,
AT3G13740, AT3G13760, AT3G13770, AT3G13820, AT3G13830, AT3G13900, AT3G13980, AT3G14025, AT3G14067, AT3G14190, AT3G14200, AT3G14205, AT3G14220, AT3G14240, AT3G14250, AT3G14260, AT3G14280, AT3G14380, AT3G14431, AT3G14460, AT3G14480, AT3G14490, AT3G14520, AT3G14710, AT3G14820,
AT3G14830, AT3G14840, AT3G14855, AT3G14870, AT3G14880, AT3G15040, AT3G15115, AT3G15140, AT3G15200, AT3G15350, AT3G15359, AT3G15470, AT3G15480, AT3G15518, AT3G15534, AT3G15536, AT3G15548, AT3G15605, AT3G15610, AT3G15630, AT3G15650, AT3G15690, AT3G15700, AT3G15720, AT3G15760,
AT3G15770, AT3G15810, AT3G15830, AT3G15870, AT3G15960, AT3G15970, AT3G15980, AT3G16160, AT3G16180, AT3G16190, AT3G16280, AT3G16350, AT3G16370, AT3G16415, AT3G16432, AT3G16510, AT3G16530, AT3G16555, AT3G16560, AT3G16580, AT3G16590, AT3G16650, AT3G16660, AT3G16670, AT3G16680,
AT3G16700, AT3G16780, AT3G16840, AT3G16850, AT3G16880, AT3G16930, AT3G17050, AT3G17060, AT3G17070, AT3G17110, AT3G17130, AT3G17160, AT3G17190, AT3G17225, AT3G17230, AT3G17340, AT3G17350, AT3G17430, AT3G17490, AT3G17500, AT3G17520, AT3G17560, AT3G17570, AT3G17580, AT3G17740,
AT3G17780, AT3G17830, AT3G17920, AT3G18050, AT3G18060, AT3G18170, AT3G18280, AT3G18282, AT3G18300, AT3G18360, AT3G18410, AT3G18500, AT3G18560, AT3G18620, AT3G18640, AT3G18770, AT3G18773, AT3G18777, AT3G18779, AT3G18840, AT3G18860, AT3G18930, AT3G18940, AT3G18950, AT3G18952,
AT3G19000, AT3G19100, AT3G19200, AT3G19274, AT3G19310, AT3G19320, AT3G19340, AT3G19370, AT3G19390, AT3G19440, AT3G19515, AT3G19520, AT3G19540, AT3G19650, AT3G19800, AT3G19850, AT3G19895, AT3G19910, AT3G19940, AT3G20010, AT3G20015, AT3G20030, AT3G20150, AT3G20260, AT3G20270,
AT3G20350, AT3G20360, AT3G20380, AT3G20490, AT3G20590, AT3G20610, AT3G20640, AT3G20650, AT3G20655, AT3G20690, AT3G20720, AT3G20730, AT3G20820, AT3G20900, AT3G20966, AT3G21080, AT3G21100, AT3G21170, AT3G21330, AT3G21340, AT3G21351, AT3G21400, AT3G21530, AT3G21540, AT3G21600,
AT3G21610, AT3G21620, AT3G21680, AT3G21690, AT3G21710, AT3G21770, AT3G21781, AT3G21790, AT3G21791, AT3G21805, AT3G21910, AT3G21933, AT3G21940, AT3G21950, AT3G21960, AT3G22040, AT3G22072, AT3G22100, AT3G22104, AT3G22133, AT3G22142, AT3G22150, AT3G22160, AT3G22180, AT3G22220,
AT3G22230, AT3G22240, AT3G22250, AT3G22260, AT3G22275, AT3G22340, AT3G22415, AT3G22430, AT3G22540, AT3G22550, AT3G22560, AT3G22570, AT3G22600, AT3G22620, AT3G22690, AT3G22730, AT3G22750, AT3G22800, AT3G22810, AT3G22845, AT3G22870, AT3G22920, AT3G22961, AT3G22968, AT3G22970,
AT3G22980, AT3G23020, AT3G23040, AT3G23060, AT3G23085, AT3G23090, AT3G23160, AT3G23171, AT3G23175, AT3G23180, AT3G23190, AT3G23200, AT3G23245, AT3G23255, AT3G23270, AT3G23300, AT3G23310, AT3G23370, AT3G23540, AT3G23605, AT3G23620, AT3G23650, AT3G23690, AT3G23750, AT3G23850,
AT3G23880, AT3G24040, AT3G24060, AT3G24120, AT3G24130, AT3G24180, AT3G24190, AT3G24200, AT3G24216, AT3G24240, AT3G24250, AT3G24360, AT3G24420, AT3G24450, AT3G24460, AT3G24465, AT3G24480, AT3G24490, AT3G24506, AT3G24513, AT3G24517, AT3G24518, AT3G24530, AT3G24535, AT3G24640,
AT3G24680, AT3G24690, AT3G24750, AT3G24790, AT3G24927, AT3G24929, AT3G25030, AT3G25080, AT3G25120, AT3G25210, AT3G25221, AT3G25290, AT3G25400, AT3G25485, AT3G25495, AT3G25590, AT3G25600, AT3G25610, AT3G25630, AT3G25640, AT3G25660, AT3G25670, AT3G25680, AT3G25700, AT3G25715,
AT3G25716, AT3G25720, AT3G25725, AT3G25805, AT3G25810, AT3G25880, AT3G25990, AT3G26000, AT3G26010, AT3G26050, AT3G26100, AT3G26110, AT3G26134, AT3G26260, AT3G26265, AT3G26340, AT3G26440, AT3G26445, AT3G26480, AT3G26490, AT3G26511, AT3G26530, AT3G26539, AT3G26550, AT3G26610,
AT3G26612, AT3G26720, AT3G26742, AT3G26747, AT3G26800, AT3G26820, AT3G26860, AT3G26880, AT3G26922, AT3G26934, AT3G26935, AT3G26950, AT3G27110, AT3G27180, AT3G27200, AT3G27210, AT3G27270, AT3G27283, AT3G27321, AT3G27360, AT3G27390, AT3G27450, AT3G27590, AT3G27610, AT3G27800,
AT3G27809, AT3G27825, AT3G27884, AT3G27886, AT3G27900, AT3G27910, AT3G27950, AT3G27970, AT3G28005, AT3G28010, AT3G28040, AT3G28110, AT3G28140, AT3G28170, AT3G28193, AT3G28200, AT3G28223, AT3G28270, AT3G28280, AT3G28295, AT3G28330, AT3G28350, AT3G28370, AT3G28400, AT3G28412,
AT3G28420, AT3G28430, AT3G28440, AT3G28450, AT3G28480, AT3G28500, AT3G28520, AT3G28530, AT3G28540, AT3G28560, AT3G28570, AT3G28580, AT3G28590, AT3G28630, AT3G28680, AT3G28685, AT3G28690, AT3G28705, AT3G28770, AT3G28780, AT3G28790, AT3G28800, AT3G28820, AT3G28830, AT3G28850,
AT3G28855, AT3G28870, AT3G28915, AT3G28918, AT3G28923, AT3G28925, AT3G28940, AT3G29032, AT3G29033, AT3G29034, AT3G29036, AT3G29040, AT3G29050, AT3G29070, AT3G29077, AT3G29105, AT3G29110, AT3G29120, AT3G29140, AT3G29152, AT3G29170, AT3G29180, AT3G29220, AT3G29240, AT3G29252,
AT3G29255, AT3G29260, AT3G29265, AT3G29330, AT3G29340, AT3G29410, AT3G29420, AT3G29430, AT3G29431, AT3G29460, AT3G29560, AT3G29570, AT3G29572, AT3G29577, AT3G29580, AT3G29618, AT3G29620, AT3G29630, AT3G29634, AT3G29636, AT3G29639, AT3G29766, AT3G29768, AT3G29773, AT3G29781
